Organism: Canis lupus familiaris
Source: Gene Ontology annotations
Aspect: molecular function
Evidence codes: IBA biological aspect of ancestor; IEA electronic annotation

Genes annotated directly (3):
- DNAJC14 (DnaJ heat shock protein family (Hsp40) member C14): enables, IBA; IEA
- LOC102156933 (dnaJ homolog subfamily C member 14-like): enables, IBA; IEA
- NHERF1 (NHERF family PDZ scaffold protein 1): enables, IEA

Further genes annotated to more specific terms (9):
GNAS, VPS35, ARRB2, GNA12, GNA13, GNAI1, CLIC6, CAV2, PALM

GO term: dopamine receptor binding
Binding to a dopamine receptor.
Identifier: GO:0050780
Parent terms: is a G protein-coupled receptor binding
Child terms with annotated genes: D1 dopamine receptor binding (4); D2 dopamine receptor binding (2); D3 dopamine receptor binding (2); D4 dopamine receptor binding (1); D5 dopamine receptor binding (2)
